vent
Danio rerio, Alliance of Genome Resources curated wild-type expression

Is a surface structure and is the external opening of the cloaca.

Identifier: ZFA:0000298
Synonyms: cloacal opening; cloacal vent
Parent terms: is a anatomical entity; is a surface structure; part of cloaca
Aspect: zebrafish anatomy

Genes expressed here (19):
- iqgap1 (IQ motif containing GTPase activating protein 1): (Pharyngula:Prim-25, RNA in situ) PMID:26286209
- cyp1a (cytochrome P450, family 1, subfamily A): (Larval:Day 5, RNA in situ) PMID:12151636
- vgll4l (vestigial like 4 like): (Pharyngula:Prim-25, RNA in situ) PMID:29454044
- casp3a (caspase 3, apoptosis-related cysteine peptidase a): (Pharyngula:Prim-5, RNA in situ) PMID:16888647
- msx1b (muscle segment homeobox 1b): (Pharyngula:Prim-25, RNA in situ) PMID:7768177
- msx3 (muscle segment homeobox 3): (Pharyngula:Prim-25, RNA in situ) PMID:7768177
- casp9 (caspase 9, apoptosis-related cysteine peptidase): (Pharyngula:Prim-5, RNA in situ) PMID:29791492
- nfkbiaa (nuclear factor of kappa light polypeptide gene enhancer in B-cells inhibitor, alpha a): (Larval:Protruding-mouth, RNA in situ) PMID:27980067; (Hatching:Long-pec, RNA in situ) PMID:27980067
- ndrg4 (NDRG family member 4): (Hatching:Long-pec, RNA in situ) PMID:34665878
- rab11ba (RAB11B, member RAS oncogene family, a): (Hatching:Long-pec, RNA in situ) PMID:31884948
- caspb (caspase b): (Hatching:Long-pec, RNA in situ) PMID:29791492
- st6gal2a (ST6 beta-galactosamide alpha-2,6-sialyltranferase 2a): (Pharyngula:Prim-25, RNA in situ) PMID:20855889
- agr1 (anterior gradient 1): (Larval:Day 5, RNA in situ) PMID:25630240
- msx2b (muscle segment homeobox 2b): (Pharyngula:Prim-25, RNA in situ) PMID:7768177
- vgll4b (vestigial-like family member 4b): (Hatching:Long-pec, RNA in situ) PMID:29454044; (Pharyngula:Prim-25, RNA in situ) PMID:29454044
- st6gal2b (ST6 beta-galactosamide alpha-2,6-sialyltranferase 2b): (Larval:Day 5, RNA in situ) PMID:20855889; (Pharyngula:Prim-25, RNA in situ) PMID:20855889
- evx1 (even-skipped homeobox 1): (Pharyngula:Prim-5, RNA in situ) PMID:11091087
- msx2a (muscle segment homeobox 2a): (Pharyngula:Prim-25, RNA in situ) PMID:7768177
- nfkbiab (nuclear factor of kappa light polypeptide gene enhancer in B-cells inhibitor, alpha b): (Larval:Protruding-mouth, RNA in situ) PMID:27980067; (Hatching:Long-pec, RNA in situ) PMID:27980067
